# Z4.p hermaphrodite

Organism: Caenorhabditis elegans
Source: Alliance of Genome Resources curated wild-type expression

cell, posterior descendent of Z4, in hermaphrodite.

Genes expressed here (4):
- ceh-22 (Homeobox domain-containing protein;Homeobox protein ceh-22): (Nematoda Life Stage, in situ reporter) PMID:16461282
- cye-1 (G1/S-specific cyclin-E): (Nematoda Life Stage, in situ reporter) PMID:17476329
- daf-3 (Smad protein daf-3): (Nematoda Life Stage, in situ reporter) PMID:9334330
- nhr-25 (Nuclear hormone receptor family member nhr-25): (Nematoda Life Stage, immunohistochemistry) PMID:16890160

Identifier: WBbt:0007024
Parent terms: is a post-embryonic cell
